BL4912 (PML)
Homo sapiens, Harmonizome dataset NURSA Protein Complexes

Set type: protein complex
Association: protein-protein complex associations by identification of protein in complex recovered using IP-MS
Measurement: protein complex by immuno-precipitation followed by mass spectrometry

Genes (298):
ACTB, ACTC1, ACTG1, ACTG2, ACTL6A, AHDC1, AHNAK, AHSA1, AKAP8, ANLN, ANXA7, API5, ARFGAP2, ARHGAP1, ARHGEF1, ARHGEF2, ASF1A, ATF7, BLM, C4B, CAD, CAMSAP3, CAND1, CAPG, CAPNS1,
CCAR1, CCAR2, CCDC9, CCT2, CCT3, CCT4, CCT5, CCT6A, CCT7, CCT8, CEP170, CFAP210, CHD4, CHD5, CHD8, CKAP5, CLASP1, CLASP2, CNOT1, CNOT11, CNOT7, COPB1, COPG1, COPZ1, CSE1L,
CTNND1, CUL4B, DCD, DCTN1, DDB1, DDX17, DDX19A, DDX39A, DDX3Y, DDX46, DDX5, DDX52, DIAPH1, DIAPH3, DIDO1, DNAJA1, DNM1L, DNM2, DNM3, DSG1, DSP, DYNC1H1, EEF1A1, EEF1A2, EEF1G,
EHBP1L1, EHD4, EIF2B1, EIF2B2, EIF2B3, EIF2B4, EIF2B5, EIF2S1, EIF3F, EIF4A1, EIF4A2, EIF4A3, EIF4G1, ELOB, ELOC, ENO1, ESCO1, ESF1, EXOC4, FAM47B, FASN, FEN1, FKBP15, GAPVD1, GATAD2A,
GATAD2B, GCN1, GLRX3, GMPS, GTF2I, GTF3C1, GTF3C5, GTSE1, HAT1, HCFC1, HDAC1, HDAC2, HDLBP, HEATR5A, HELLS, HIRA, HLTF, HNRNPF, HNRNPK, HNRNPM, HPS6, HSF1, HSP90AA1, HSP90AB1, HSP90B1,
HSPA1B, HSPA1L, HSPA2, HSPA5, HSPA6, HSPA8, HSPB1, HSPD1, HUWE1, IPO4, IPO5, IPO9, IQGAP1, KDM1A, KHSRP, KIF11, KIF23, KIF2C, KIFC1, KNSTRN, KPNA2, KPNB1, LAS1L, LDHA, LIG1,
LMNA, LONP1, LRRC40, MAD1L1, MAGED2, MAP2K1, MAP2K7, MAP7, MATR3, MDN1, MID1, MKI67, MLH1, MRGBP, MSH6, MTA2, MYH11, MYH9, MYO9A, NACA, NACC1, NDRG1, NELFB, NIBAN2, NOL9,
NPM1, NR2F6, NR3C1, NUDC, NUMA1, NUP107, NUP153, NUP205, NUP93, ORC6, OXSR1, PARP1, PATL1, PCBP1, PCBP2, PCBP3, PCMTD1, PDCD10, PDCD6IP, PDXDC1, PELP1, PHGDH, PLIN3, PLOD2, PML,
PPIL3, PPP2R2D, PRDX1, PRDX2, PRDX4, PRKAA1, PRPF8, PRPH, PSMA5, PSME3, PTBP1, PUF60, PUM1, RACGAP1, RAD50, RANBP2, RANGAP1, RAVER1, RBBP4, RCN1, RFC2, RFC3, RFC4, RFC5, RIF1,
RPA2, RPLP0, RPRD1B, RPRD2, RPS27A, RRP12, RUVBL1, RUVBL2, RXRB, RXRG, SCRIB, SEC23A, SENP3, SEPTIN10, SEPTIN2, SEPTIN9, SFPQ, SKIL, SLTM, SMARCA4, SMARCAD1, SMARCC2, SMC1A, SMC2, SMC3,
SMC4, SNRNP200, SP1, SPAG5, SQSTM1, SREBF1, STAT3, TARDBP, TCOF1, TEX10, TKT, TLN1, TOP2A, TOP2B, TP53BP1, TRAFD1, TRIM21, TRIM28, TRIP13, TUBA1B, TUBA1C, TUBA3E, TUBB, TUBB2A, TUBB4B,
TUBB6, TUBG2, TUBGCP2, TUBGCP4, U2AF1, UBA1, UBA52, UBR5, USO1, VIM, VPS52, WDR18, WIZ, WRNIP1, XPO1, XRCC6, YWHAB, YWHAE, YWHAG, YWHAQ, YWHAZ, ZBTB21, ZC3HAV1L
